# chrZ 60469242 60469312

Organism: Gallus gallus
Source: miEAA, miRBase Cluster precursor

microRNAs (2):
- gga-mir-9-2
- gga-mir-9b-2
